Curated Gene Ontology annotations of one organism
Evidence codes: IDA direct assay

positive regulation of smooth muscle contraction (biological process, GO:0045987)
- nmu (Neuromedin-U): involved in, IDA PMID:10671478

Organism: Pelodryas caerulea
